GO term: endosome to lysosome transport via multivesicular body sorting pathway
Species: Mus musculus
Database: Gene Ontology annotations
Description: The directed movement of substances from endosomes to lysosomes by a pathway in which molecules are sorted into multivesicular bodies, which then fuse with the lysosome.
Identifier: GO:0032510
Synonyms: endosome to lysosome transport via MVB sorting pathway
Parent terms: is a endosome to lysosome transport; is a endosome transport via multivesicular body sorting pathway
Child terms with annotated genes: multivesicular body-lysosome fusion (12); late endosome to lysosome transport via multivesicular body sorting pathway (2)
Aspect: biological process
Evidence codes: IBA biological aspect of ancestor; IEA electronic annotation; ISO sequence orthology; ISS sequence or structural similarity

Genes annotated directly (6):
- Lyst (lysosomal trafficking regulator): involved in, ISO
- Mvb12a (multivesicular body subunit 12A): involved in, IBA
- Snx32 (sorting nexin 32): involved in, ISS; IEA; ISO
- Ubxn6 (UBX domain protein 6): involved in, ISS; IEA; ISO
- Vcp (valosin containing protein): involved in, ISS; IEA; ISO
- Vps4b (vacuolar protein sorting 4B): involved in, IEA; ISO

Further genes annotated to more specific terms (13):
- Chmp4b (charged multivesicular body protein 4B)
- Chmp4c (charged multivesicular body protein 4C)
- Chmp1b (charged multivesicular body protein 1B)
- Chmp7 (charged multivesicular body protein 7)
- Chmp5 (charged multivesicular body protein 5)
- Rufy4 (RUN and FYVE domain containing 4)
- Chmp2b (charged multivesicular body protein 2B)
- Chmp6 (charged multivesicular body protein 6)
- Vps4a (vacuolar protein sorting 4A)
- Chmp2a (charged multivesicular body protein 2A)
- Chmp1a (charged multivesicular body protein 1A)
- Chmp1b2 (charged multivesicular body protein 1B2)
- Chmp3 (charged multivesicular body protein 3)
